Organism: Gallus gallus
Source: Gene Ontology annotations
Aspect: biological process
Evidence codes: IBA biological aspect of ancestor; IEA electronic annotation; ISS sequence or structural similarity

Genes annotated directly (2):
- DCTN1 (dynactin subunit 1): involved in, IBA; ISS
- MAPRE1 (microtubule associated protein RP/EB family member 1): involved in, ISS; IEA

Genes annotated directly: involved in, IBA; IEA (5):
CDK5RAP2, NSFL1C, NUMA1, SPDL1, UBXN2B

Genes annotated directly: involved in, IEA (10):
ENKD1, NDC80, PKHD1, CCDC66, HTT, GJA1, PAFAH1B1, CENPA, HDAC3, ITGB1

Genes annotated directly: involved in, IBA (6):
ANKFN1, ANKFN1L, GPSM1, GPSM2, NDE1, NDEL1

GO term: establishment of mitotic spindle orientation
A cell cycle process that sets the alignment of mitotic spindle relative to other cellular structures.
Identifier: GO:0000132
Synonyms: establishment of spindle orientation involved in mitotic cell cycle; mitotic spindle orientation; orienting of mitotic spindle
Parent terms: is a establishment of mitotic spindle localization; is a establishment of spindle orientation
